triacyl lipopeptide binding
Sus scrofa, Gene Ontology annotations

Binding to a lipopeptide containing a nonprotein moiety consisting of three acyl groups.

Identifier: GO:0042497
Synonyms: triacylated lipopeptide binding
Parent terms: is a lipopeptide binding
Aspect: molecular function
Evidence codes: IBA biological aspect of ancestor; IEA electronic annotation

Genes annotated directly (1):
- TLR2 (toll like receptor 2): enables, IBA; IEA
